nitric-oxide synthase complex
Homo sapiens, Gene Ontology annotations

A protein complex which is capable of nitric-oxide synthase activity.

Identifier: GO:1903958
Parent terms: is a oxidoreductase complex
Aspect: cellular component
Evidence codes: IDA direct assay

Genes annotated directly (3):
- CYB5R3 (cytochrome b5 reductase 3): part of, IDA PMID:24500710
- CYB5B (cytochrome b5 type B): part of, IDA PMID:24500710
- MTARC1 (mitochondrial amidoxime reducing component 1): part of, IDA PMID:24500710
